# Pralatrexate

Organism: Homo sapiens
Source: DSigDB
Evidence: PubChem bioassay activity

Targets (1):
- TDP1 (tyrosyl-DNA phosphodiesterase 1): Potency 0.0237 uM; Potency 0.0335 uM
